Organism: Homo sapiens
Source: Enrichr library CellMarker Augmented 2021
Set type: marker genes of a cell type
Resource: http://biocc.hrbmu.edu.cn/CellMarker/

Genes (100):
- SOX9 (SRY-box transcription factor 9)
- AMOTL2 (angiomotin like 2)
- CALD1 (caldesmon 1)
- GPC6 (glypican 6)
- TSPAN11 (tetraspanin 11)
- COL4A2 (collagen type IV alpha 2 chain)
- PTPN21 (protein tyrosine phosphatase non-receptor type 21)
- CHST3 (carbohydrate sulfotransferase 3)
- SCARA3 (scavenger receptor class A member 3)
- FARP1 (FERM, ARH/RhoGEF and pleckstrin domain protein 1)
- HSPA12A (heat shock protein family A (Hsp70) member 12A)
- EFS (embryonal Fyn-associated substrate)
- TMEM47 (transmembrane protein 47)
- MAGI1 (membrane associated guanylate kinase, WW and PDZ domain containing 1)
- COL1A2 (collagen type I alpha 2 chain)
- PDZRN3 (PDZ domain containing ring finger 3)
- COL11A1 (collagen type XI alpha 1 chain)
- NES (nestin)
- ADAMTS2 (ADAM metallopeptidase with thrombospondin type 1 motif 2)
- PARVA (parvin alpha)
- PRKD1 (protein kinase D1)
- ANGPTL2 (angiopoietin like 2)
- IGDCC4 (immunoglobulin superfamily DCC subclass member 4)
- IL17RD (interleukin 17 receptor D)
- BGN (biglycan)
- PHLDB1 (pleckstrin homology like domain family B member 1)
- MFAP2 (microfibril associated protein 2)
- LRP4 (LDL receptor related protein 4)
- COL2A1 (collagen type II alpha 1 chain)
- FN1 (fibronectin 1)
- TNC (tenascin C)
- EDNRA (endothelin receptor type A)
- COL12A1 (collagen type XII alpha 1 chain)
- FAT1 (FAT atypical cadherin 1)
- COL5A2 (collagen type V alpha 2 chain)
- COL4A1 (collagen type IV alpha 1 chain)
- COMP (cartilage oligomeric matrix protein)
- PTK7 (protein tyrosine kinase 7 (inactive))
- MAP1B (microtubule associated protein 1B)
- COL16A1 (collagen type XVI alpha 1 chain)
- CPE (carboxypeptidase E)
- LAMB1 (laminin subunit beta 1)
- TMEM98 (transmembrane protein 98)
- COL14A1 (collagen type XIV alpha 1 chain)
- GJA1 (gap junction protein alpha 1)
- FNDC1 (fibronectin type III domain containing 1)
- ANTXR1 (ANTXR cell adhesion molecule 1)
- FKBP10 (FKBP prolyl isomerase 10)
- COL3A1 (collagen type III alpha 1 chain)
- ADGRL2 (adhesion G protein-coupled receptor L2)
- COL1A1 (collagen type I alpha 1 chain)
- DZIP1 (DAZ interacting zinc finger protein 1)
- ROBO1 (roundabout guidance receptor 1)
- NFATC4 (nuclear factor of activated T cells 4)
- PRRX1 (paired related homeobox 1)
- ANK2 (ankyrin 2)
- COL6A1 (collagen type VI alpha 1 chain)
- BOC (BOC cell adhesion associated, oncogene regulated)
- LMOD1 (leiomodin 1)
- ASAP3 (ArfGAP with SH3 domain, ankyrin repeat and PH domain 3)
- ADAMTS12 (ADAM metallopeptidase with thrombospondin type 1 motif 12)
- SLC16A2 (solute carrier family 16 member 2)
- THY1 (Thy-1 cell surface antigen)
- COL27A1 (collagen type XXVII alpha 1 chain)
- FRZB (frizzled related protein)
- CDON (cell adhesion associated, oncogene regulated)
- CCDC8 (coiled-coil domain containing 8 subunit of 3M complex)
- YAP1 (Yes1 associated transcriptional regulator)
- CNN3 (calponin 3)
- POSTN (periostin)
- SULF1 (sulfatase 1)
- FIBIN (fin bud initiation factor homolog)
- ACAN (aggrecan)
- SFRP1 (secreted frizzled related protein 1)
- SMO (smoothened, frizzled class receptor)
- FERMT2 (FERM domain containing kindlin 2)
- FLNC (filamin C)
- ENAH (ENAH actin regulator)
- CPZ (carboxypeptidase Z)
- ISLR (immunoglobulin superfamily containing leucine rich repeat)
- MXRA5 (matrix remodeling associated 5)
- LRIG3 (leucine rich repeats and immunoglobulin like domains 3)
- ZNF423 (zinc finger protein 423)
- PTPRG (protein tyrosine phosphatase receptor type G)
- TENM3 (teneurin transmembrane protein 3)
- FBLN1 (fibulin 1)
- COL5A1 (collagen type V alpha 1 chain)
- FBN1 (fibrillin 1)
- CDH11 (cadherin 11)
- FBXL7 (F-box and leucine rich repeat protein 7)
- OBSL1 (obscurin like cytoskeletal adaptor 1)
- IGFBP5 (insulin like growth factor binding protein 5)
- FGFR1 (fibroblast growth factor receptor 1)
- NOTCH3 (notch receptor 3)
- GLI3 (GLI family zinc finger 3)
- ID4 (inhibitor of DNA binding 4)
- SLIT2 (slit guidance ligand 2)
- LARP6 (La ribonucleoprotein 6, translational regulator)
- GLI2 (GLI family zinc finger 2)
- PCDH18 (protocadherin 18)

Set: Chondrocyte:Cartilage
